WP_MIR_TARGETED_GENES_IN_ADIPOCYTES
Homo sapiens, MSigDB 2026.2.Hs, WikiPathways

miR targeted genes in adipocytes

Exact source: WP2001

Members (19):
- MIR29C (microRNA 29c)
- SRSF9 (serine and arginine rich splicing factor 9)
- CSRP1 (cysteine and glycine rich protein 1)
- CEBPB (CCAAT enhancer binding protein beta)
- SRSF10 (serine and arginine rich splicing factor 10)
- IGF2R (insulin like growth factor 2 receptor)
- HIPK3 (homeodomain interacting protein kinase 3)
- MIR20A (microRNA 20a)
- TGFBR2 (transforming growth factor beta receptor 2)
- CYP1B1 (cytochrome P450 family 1 subfamily B member 1)
- PICALM (phosphatidylinositol binding clathrin assembly protein)
- TMED10 (transmembrane p24 trafficking protein 10)
- MIR92A2 (microRNA 92a-2)
- FADS1 (fatty acid desaturase 1)
- ELOVL5 (ELOVL fatty acid elongase 5)
- LPL (lipoprotein lipase)
- CAP1 (cyclase associated actin cytoskeleton regulatory protein 1)
- TMEM43 (transmembrane protein 43)
- PHC2 (polyhomeotic homolog 2)
